Organism: Mus musculus
Source: MSigDB 2026.2.Mm, Mammalian Phenotype Ontology

Members (37):
- Celsr3 (cadherin, EGF LAG seven-pass G-type receptor 3)
- Spn (sialophorin)
- Clcn2 (chloride channel, voltage-sensitive 2)
- Mycbp2 (MYC binding protein 2, E3 ubiquitin protein ligase)
- Morc2a (microrchidia 2A)
- 4933434E20Rik
- Psph (phosphoserine phosphatase)
- B9d2 (B9 protein domain 2)
- Fbxo45 (F-box protein 45)
- Dhx35 (DEAH-box helicase 35)
- Ephb1 (Eph receptor B1)
- Elp2 (elongator acetyltransferase complex subunit 2)
- Qprt (quinolinate phosphoribosyltransferase)
- H13 (histocompatibility 13)
- Arsa (arylsulfatase A)
- Hspa5 (heat shock protein family A (Hsp70) member 5)
- Cav1 (caveolin 1, caveolae protein)
- Ebf1 (early B cell factor 1)
- Rpgrip1l (Rpgrip1-like)
- Chd7 (chromodomain helicase DNA binding protein 7)
- Polb (polymerase (DNA directed), beta)
- Trim67 (tripartite motif-containing 67)
- Dbn1 (drebrin 1)
- Arx (aristaless related homeobox)
- Map3k12 (mitogen-activated protein kinase kinase kinase 12)
- Man2c1 (mannosidase, alpha, class 2C, member 1)
- Ank2 (ankyrin 2, brain)
- Fzd3 (frizzled class receptor 3)
- Shank3 (SH3 and multiple ankyrin repeat domains 3)
- Maz (MYC-associated zinc finger protein (purine-binding transcription factor))
- Eif2b5 (eukaryotic translation initiation factor 2B, subunit 5 epsilon)
- Canx (calnexin)
- Islr2 (immunoglobulin superfamily containing leucine-rich repeat 2)
- Tubb2b (tubulin, beta 2B class IIB)
- Kptn (kaptin)
- Ttl (tubulin tyrosine ligase)
- Dscam (DS cell adhesion molecule)

Set: MP_ABNORMAL_BRAIN_INTERNAL_CAPSULE_MORPHOLOGY
any structural anomaly of the area of white matter in the brain that lies between the lenticular and caudate nuclei, and contains a group of myelinated ascending and descending axonal fiber tracts that connects the cerebral cortex to the brain stem and spinal cord
Exact source: MP:0008128
